Organism: Homo sapiens
Source: Harmonizome dataset Allen Brain Atlas Prenatal Human Brain Tissue Gene Expression Profiles
Set type: tissue
Association: gene-tissue associations by differential expression of gene across tissues
Measurement: gene expression by microarray

High expression (573):
BCL6 SEH1L PTPN2 HSPC081 TRIM77 PRPS2 ARHGEF25 LRRIQ3 FJX1 TDRD7 ERCC6L2-AS1 OR7D4 C1GALT1 L3MBTL3 OTOR CPTP IGFL3 LDLRAD4 SOWAHC HPS6 FCRL2 RHOQP3 SSX2IP POMK STAU1
GPSM1 PIK3CG ATG2A ZDHHC2 ZNF689 NECTIN3 ITPR1 KLHL8 IDI2 ANKH ZBTB34 SYNE1 LRFN4 ACTN2 LOC389199 THG1L TACR1 FLJ40712 ANKRD28 OR7D2 YIF1B COG5 KIF16B TAT LCN2
FAM131B ACTN3 RAB29 HEATR1 DLST MON1A STAB2 ZC2HC1A UBE2G1 PAK5 LARP1BP1 ELL2 LINC00942 RBM24 AGFG1 FNIP2 ACVR1C NCR3 TBCCD1 OTULINL BPIFB2 CACNG5 LOC400099 KLHL4 EXD3
INHBA BBS12 SHISA2 NANOS2 NAA15 OR10G3 PRAMEF7 DEFB135 IRS1 MN1 CCDC73 LRFN1 HIVEP3 DPYSL2 BBC3 SIAH2 SLC19A4P CDK15 LGALS9B OR51D1 DYRK2 OR51T1 KLF17 LOC100130507 NEURL2
MKRN2 CDK3 MIA3 CCBE1 DTX4 CRNN HTRA2 EVI5L MED21 OR10J3 SMPDL3A LCNL1 SGCG MAN1C1 RPL32P3 GORAB TNKS2 ATXN7L1 CAMLG DMAC1 AP1AR TAS2R5 CSNK1A1 MYEOV NR5A1
NUDCD1 KLHL14 SLC6A5 DND1P2 LGALS8 KIAA0513 AICDA QRSL1 LIMCH1 OR13A1 MC1R RPS6KA5 SDHAF1 TSTD2 TFE3 RBP5 MSL3 MPC2 SENP3 ZBTB49 SESN2 VPS37D LOC401052 RPS6KL1 OR52R1
CSN1S1 ZNF655 TRIM35 ST3GAL1 FABP7 S100A14 SECISBP2L C11orf71 KLHL33 CDK9 KBTBD8 CRYGS TPST2 SH2D4B PGLS HECA ZBTB11 FERMT2 C3orf80 FBXL18 NOL4 TLE3 LARS2 SRRD RASL10A
FSAF1 OR5M8 NPAP1 RALGPS1 NEIL1 ICA1L SPATA12 GC POLR1B SIAH1 FLJ20518 RASGEF1C PI4KAP2 ALKBH7 KLHL15 GGT8P TSPAN14 SEMA6C TAFA1 OPN1MW PGAP3 RAP2B STPG4 GATB THEMIS2
HEATR3 CMTR1 MTA2 CFAP65 TBC1D17 OR8K5 SLC16A2 ERICH1 RHOU RRP9 ADAMTSL3 ANKRD13D EXOSC4 CTTNBP2NL OR2D2 DEPDC5 EMID1 CAND2 TMEM150C MPC1 PROM1 EPS8 CTU2 CDC42SE1 KYNU
MRPL10 TEPSIN WDR89 MAP3K12 BFSP2 DDX46 DCAF8L1 SNAPC2 OR2S2 MOK CEP135 KLHL25 CAP2 OR4P4 RNF25 CSMD2 LARP6 DAAM1 RNF151 KRTAP5-4 CSRP2 MOGAT3 PARG SCRT1 INTS6
AGO4 NKAIN2 HPS4 MEF2C EDEM3 LCLAT1 PAK4 TMEM179 ANKRD33 NANOGP1 PATL2 AKAP11 PAOX C9orf78 GALNT10 TRIM11 TNNI3K ENDOG NEO1 ST6GALNAC4 CCT2 RPL10 TDRKH KRTAP20-3 RAMP3
MCM3AP-AS1 TARBP2 FKBP8 APH1A PTPRK SUPT20HL1 AKNAD1 AP1S1 ADCY1 SPANXN2 TEDC2 SREBF2 PITPNB VPS50 FAM174C AGR2 POU3F1 MIEF2 DND1 QNG1 CCDC71L DPH2 TTC33 NMBR CLDN6
EIF5A DNAJC14 SPRR2D AADAC LYPD6B DOK5 BICRAL DOC2GP CAPZA2 NKAPD1 LOC100130815 DLG3 CDKL4 FRMPD4 SLC4A5 SLC11A2 ZNF833P MCRIP1 MED31 ZNF282 RASSF2 DAZAP2 DLG4 WDPCP TBC1D27P
KREMEN1 FLJ42393 PRELID3A SENP5 SLX9P1 ECT2L BAIAP2-DT RSPO2 NHSL1 KLC2 F11 ZMAT2 SPRR2C ENO4 B3GALT1 GOPC CCDC28B YTHDF2 TRMT1 TRAF5 POLD2 SH3BP1 LCN9 JMJD7-PLA2G4B ARAP2
GJC1 FBXO46 EPHB6 BIN3-IT1 ACTL10 CHSY1 PRICKLE4 UTP25 ADAMTS8 RCC1 LINC01102 QSOX1 HHIPL1 SRF ZNF449 ESRRA NIBAN3 LY6D WDR74 CLPTM1 SLC27A3 RIN3 RPLP0 SMYD5 JMY
PPP2R5E OPN4 ZDHHC18 RAB11FIP3 NPEPPS TMEM62 KCNH5 CTSF SLC31A2 SLC12A3 MLXIP C19orf25 OTUB1 YTHDC2 ATP2B1 GNLY FAT4 DCLK3 KRTAP15-1 PKDCC PTDSS2 PIWIL2 BID TGIF2LX MC5R
EIF2B5 PTK2B LY6G6F HPDL LOC389705 CEP76 NBPF7P CNPPD1 CFAP221 MACROD2 MYCN CLDN9 CHRNA10 PPP2R5A PRR16 LONRF1 MRPS2 C9orf40 LSM11 FZD4 ZNF546 ARPC4 RLIM FBXO33 PALM3
CYTIP IL17A SEC14L3 GNL3 BCL9L ZNF283 EPM2AIP1 CHKB RPUSD4 POU6F1 DBNL AP4M1 USP46 TAL2 GNAI1 DAB2IP RHOXF1 ZNF70 JMJD1C-AS1 KCNQ1OT1 GRAMD1A SLC16A7 SRPRB PAGE1 VARS1
RAB4B ART5 C11orf68 LOC642661 SPAG8 MFHAS1 TSSK3 PPEF1 RNF182 WDR90 YPEL5 CTBP2 MORC2-AS1 KCNJ14 NELFA LINC00954 GUCY1A2 RBM38 ARRB2 TAS2R45 MLLT6 MED12 DFFB LOC256374 SLCO1B1
DIRAS1 GMNC CDK19 SSR1 LILRA3 OR6T1 NAA80 HDAC10 NEU1 NRSN2 LOC729603 FGF23 GLYATL3 KCTD11 CLEC10A EBAG9 OR8B3 NPLOC4 TCEAL1 RORB CSRNP2 FAM163A LYPLA2 MVK SEC31A
SLC26A8 ANKRD44 LOC340085 CRYGN LPAR2 PTRH2 GAS6 ZNF829 HCN1 MARK4 EIF2A TECTA TIGD2 CCL15 LINC00315 GPR85 FUNDC2 PAX1 SEC14L1 HOXD8 ASB10 PTPRO PPP6R1 BBS7 CTXN1
ASB6 RB1CC1 CSH2 MAPK12 STXBP5 SLX9 RAB40B CSMD3 TBC1D20 SMR3A LMF2 FLAD1 BCAP29 ADAMTS9 SH3GL2 C9orf152 MRPL38 CEP63 ZNF547 MAGEB3 TMEM240 LCN1 FNDC11 CHPF2 MYLIP
SYS1 GUCY2C G3BP2 DCTN3 BRSK1 CELF5 INKA1 COPS2 GPR156 DHX33 FAT3 DNAAF9 ZFAT JRK UGT2B15 MAGEA9 FPGT PEX5 ADO LARS1 PCDHGB4 ZFP28 PEX16

Low expression (377):
RHBDF2, CARD10, TACC1, CCR1, FILIP1L, PLCE1, HCLS1, ANP32E, MYO1F, KDSR, LOC344593, AIF1, CEP112, RPGR, NPTX2, ANXA4, SLC12A8, FGF1, LURAP1L, FCGR1A, HRH1, NOTCH1, TRIL, LPCAT2, HSP90B1,
DYNLRB2, EMB, TPP1, WLS, ERMP1, SPIDR, TPD52L1, IFIT2, WHAMMP3, TP53I13, CENPN, CD300A, BPGM, ENOSF1, CSF1R, CYBB, FECH, MERTK, HSPA12B, KIAA1671, CHRNG, QTRT2, DHRS9, LRP4, CMTM5,
SMCO4, FBLN5, CALR, ZNF765, HHEX, DHRS3, SLC71A3P, LST1, E2F2, SPP1, F2RL2, GNG7, PGAP1, CCDC88B, CASC15, PDIA3P1, CTSC, STAT6, AQP1, ADRB2, ECHDC2, EMILIN2, SOX1, ZFHX3, ZWINT,
KCTD8, FCGR1BP, GLG1, PPP1R13L, SILC1, ATP2B4, NDE1, ADGRG1, DOCK1, DNAJC12, CYS1, TSC22D4, WDR41, NCK1, POLR3B, TEX9, ANAPC16, OLFM4, TLR1, GOLIM4, LILRB1, CRNDE, SOX2-OT, UFSP2, SPANXA1,
PLCG2, C1QC, ENTPD1, RNASE6, TMT1A, ETS1, SLC25A18, C1R, RAD51B, PLAAT3, MIR7-3HG, JAG1, CCL2, TMEM255A, WARS2, CRYBB1, PTPRG, MIS18BP1, ALOX5AP, COBLL1, TRPV2, AMPD3, CRISPLD1, RBBP8, RPS6KA1,
ACY1, DDIT3, ABLIM2, LOC441204, BCHE, SPICE1, MPDZ, DHRS2, C3, NIPAL3, PARP4, PEX19, ITPRIPL2, PMP2, VEPH1, LAT2, STAMBPL1, FZD5, SCIN, LRRC39, OCLN, MFSD11, TRAM2, OXNAD1, SPARCL1,
IFI30, SLITRK6, H2AJ, SQOR, STEAP1B, HSD17B12, CLDN10, VWA5A, FXYD5, OAS3, CTSH, ANOS1, LRRC17, MKRN3, SERTM1, MT1H, MX1, TAPT1-AS1, PARVB, DDIT4, MNDA, PALLD, MANEA, TPGS2, TNFSF10,
MGAT4A, LILRB4, ANXA11, CYP2J2, RAB13, IFI44L, SLC18B1, MT1L, PLXDC2, PARD3B, PLD1, PHYHIPL, TAF12, TIPE2, TMC8, IGSF6, BIN2, LPAR1, ADGRE5, MORC4, PLEKHG1, QKI, PZP, RSPH3, MT1E,
MAGEL2, TXNRD3, MYO3A, HLA-E, PDIA3, HPGDS, SPECC1, STK26, IL4R, C1QTNF3, SIRPA, C1orf53, RTKN, TAPBP, CCDC102A, EEIG1, PARD3, PNPLA4, ITPR2, DEXI, SERPINF1, ROBO3, PON2, SEM1, GRIN2C,
GSDMD, COL5A1, EDN1, LAPTM5, PTN, PACRG, TXNL4A, LOC100128239, FLNB, NMI, TNS3, ZCCHC24, IL10, LCP1, BAMBI, RAB31, TMEM182, EDEM1, TCF19, INPP5D, RYR1, PTPRM, BTN2A2, ADD3, NPHP3,
VAV1, ITGB2, NOTCH2, GPR34, LHFPL3, BRCA1, HIBCH, PMP22, CREM, ADAM28, WFDC1, SLC44A3, RHBDL3, ZIC2, PDPN, TYROBP, TRIM45, DNMT3A, TEAD1, LEF1, WWC2-AS2, PABIR3, KIF1B, NEMP2, LINC02716,
WDR35, LOC100049716, RGN, PAM, PROCR, SELENOK, PTGR3, NTSR2, TREM2, CD99, OGFRL1, FAM107A, CEP55, SUCNR1, SPSB4, DSCR10, GYG1, CCNJL, DYNLT5, CTHRC1, FGFR2, CHDH, TSHZ1, MOV10, CFAP300,
L3HYPDH, CLGN, IFNAR1, CST5, ABHD15, UNC119B, PITPNC1, EFCAB14, CARMIL1, KLHL42, MCM3, NHERF1, TESC, LCP2, DNAJC24, FYB1, FOXJ1, TARS1, FSTL1, TNFRSF12A, CALB2, AAMDC, ANKRD9, MCC, ADHFE1,
PTTG1, C1QA, LAMP5, VCL, PRKD2, HLA-DPB1, PYGL, SOX13, PAQR8, PAPSS2, POLD4, MEI1, PCDH12, MMP2, TLK1, NBPF10, ZEB1, LY86, P2RY13, RADX, STK17A, KCNQ1, SLC1A3, VSIG4, GDF6,
PRELP, LRP2BP, TMEM95, PARVA, S100B, ATPAF2, UBAP1L, PTAR1, KIF18A, EHD2, CCDC80, CCNB2, B3GALT5-AS1, MEGF10, APBB1IP, RBM41, MDFIC, EPB42, HLA-J, NINJ1, TMEM45A, APRG1, CDKN1A, VAMP8, VEGFA,
HACE1, IGSF5

Set: outer CP in primary somatosensory cortex
